hsa-miR-4520b-5p
Homo sapiens, Harmonizome dataset TargetScan Predicted Conserved microRNA Targets

Link: http://www.targetscan.org/cgi-bin/targetscan/vert_70/targetscan.cgi?mirg=hsa-miR-4520b-5p
Set type: microRNA
Association: target gene-microRNA associations predicted using conserved miRNA seed sequences
Measurement: association by computational motif search

Genes (12):
- SALL1 (spalt like transcription factor 1)
- FIMP1 (fertilization-influencing membrane protein 1)
- SMG5 (SMG5 nonsense mediated mRNA decay factor)
- ATP2B4 (ATPase plasma membrane Ca2+ transporting 4)
- AHDC1 (AT-hook DNA binding motif containing 1)
- COXFA4L2 (cytochrome c oxidase hypoxia associated subunit FA4L2)
- GRIN1 (glutamate ionotropic receptor NMDA type subunit 1)
- FBXW2 (F-box and WD repeat domain containing 2)
- KCNQ4 (potassium voltage-gated channel subfamily Q member 4)
- STC2 (stanniocalcin 2)
- NLGN4X (neuroligin 4 X-linked)
- NEUROD2 (neuronal differentiation 2)
